Relations of Homo sapiens KCTD16 in curated interaction databases, through Pathway Commons

KCTD16 interacts with APP (IntAct/BioGRID) [PMID 26960425]; BIRC3 (BioGRID) [PMID 30948266]; GABBR1 (BioGRID) [PMID 30971491]; GABBR2 (BioGRID) [PMID 30971491]; GNG2 (BioGRID) [PMID 33961781]; HAL (IntAct/BioGRID) [PMID 28514442, 33961781]; KCTD12 (BioGRID) [PMID 33961781]; SMAD3 (BioGRID) [PMID 33961781]; ZFP69B (BioGRID) [PMID 33961781].
KCTD16 is in a complex with GNB1 (CORUM) [PMID 24836506]; GNG2 (CORUM) [PMID 24836506].